Organism: Homo sapiens
Source: DSigDB
Evidence: approved drug, ChEMBL activity

Targets (6):
- CYP2D6 (cytochrome P450 family 2 subfamily D member 6 (gene/pseudogene)): Potency 3981.1 nM; AC50 3981.07 nM
- DRD1 (dopamine receptor D1): Potency 1258.9 nM
- KCNH2 (potassium voltage-gated channel subfamily H member 2): Potency 10000.0 nM
- THPO (thrombopoietin): Potency 10000.0 nM
- TP53 (tumor protein p53): Potency 12589.3 nM
- VDR (vitamin D receptor): Potency 50118.7 nM

Compound: amoxapine
